# MultipleMyeloma_Gutierrez10_21genes

Organism: Homo sapiens
Source: GeneSigDB
Tissue: Multiple Myeloma
Study organism: Human
Platform: Affy HuGene 1_0 st v1
Source paper: PMID 20054351, TableS11

Supplementary table 1: List of miRNA target genes which were significantly deregulated in the MM with t(4;14) and whose expression level was inversely correlated with the miRNA expression.  *SAM analysis: Positive d-value indicates up-regulation in MM with t(4;14). q-value is the expected percentage of genes identified by chance. ?Inverse Pearson correlation between the miRNA and the target gene expressions.

Genes (19):
BRK1, CCND2, ETV1, GOLM1, IRAK1, JUND, MYBL1, NBEA, NEB, ORMDL2, PELI1, PELI2, ROBO1, SEC61G, SLC7A5, SOCS3, TAGLN2, TOMM20, TRAK1
